Organism: Sus scrofa
Source: Gene Ontology annotations
Aspect: biological process
Evidence codes: IEA electronic annotation

Genes annotated directly: involved in, IEA (5):
- FOXC1 (forkhead box C1)
- HEY2 (hes related family bHLH transcription factor with YRPW motif 2)
- HEYL (hes related family bHLH transcription factor with YRPW motif like)
- NOTCH1 (notch receptor 1)
- TBX20 (T-box transcription factor 20)

GO term: mesenchymal cell development
The process aimed at the progression of a mesenchymal cell over time, from initial commitment of the cell to its specific fate, to the fully functional differentiated cell.
Identifier: GO:0014031
Parent terms: is a cell development; part of mesenchymal cell differentiation
